Gene set: PMC8755441-mmc3.xlsx-IRF1-UP-Symbol
Species: Homo sapiens
Database: Enrichr library Rummagene signatures
Study: PMC8755441
Set type: gene sets mined from supplementary tables of open-access papers
Resource: https://rummagene.com/

Labelled up (640):
A2M, ABCA13, ABLIM3, ACAA2, ACACB, ACKR4, ACOX2, ADAM33, ADAMTS1, ADAMTS5, ADAMTSL1, ADGRL2, AEBP1, AFAP1L1, AFF3, AFF4, AGXT2, AHDC1, AKT3, ALDH1L1, ALDOB, ALOX15, ALPL, AMIGO1, ANGPT1,
ANGPTL3, ANGPTL6, ANKMY1, ANKRD34B, AOAH, APBB1IP, APOB, AQP11, ARAP2, ARG1, ARHGAP22, ARHGAP26, ARHGAP31, ARHGAP9, ARHGEF9, ARID3A, ARL5C, ARMCX1, ARMCX4, ARRDC4, ASPA, ATOSA, ATP10B, ATP13A4, ATP13A5,
ATP5F1A, ATP8A2, ATP8B1, AVL9, B4GALNT2, BAIAP2L1, BAMBI, BCO1, BEND7, BMP2, BRD8, BST2, C1QTNF4, C1S, C2CD4C, CA11, CA12, CABLES1, CAMK2N2, CAP2, CASC3, CASZ1, CATSPER3, CCDC146, CCL20,
CCND2, CD36, CD40, CD53, CD74, CDC23, CDC6, CDH13, CDH2, CDH20, CDH23, CDH7, CDHR1, CDHR5, CDYL2, CECR2, CFAP53, CFAP65, CFAP69, CFB, CFD, CFI, CGNL1, CHN2, CHRM1,
CHRM3, CHST13, CHST4, CIDEB, CLDN18, CLDN19, CLDN22, CLEC7A, CLRN3, CLSTN3, CNDP1, CNDP2, CNTNAP1, COBL, COL14A1, COLEC12, CPA6, CPB2, CPE, CPN2, CPNE8, CREBRF, CRTAC1, CRYBG2, CRYM,
CSF2RB, CSPG4, CTNNA1, CTSC, CTTNBP2, CXCL10, CXCL12, CYFIP2, CYTIP, DAB2, DAO, DBNL, DCHS1, DCN, DDC, DECR1, DELE1, DEPTOR, DIAPH1, DLG4, DLGAP3, DNAJB13, DNAJB9, DNAJC18, DNAJC6,
DND1, DNHD1, DOCK4, DPF3, DPYSL5, DRAM1, DSEL, DTX3L, DTX4, DUSP26, DUSP4, DYM, DYNLRB2, EBF1, ECE2, EDAR, EDNRA, EFEMP2, EGFL8, EGR1, EIF4EBP3, ELAC1, ELMO1, ELP2, EMID1,
ENHO, ENPP3, EPHB1, EPYC, ERAP1, ERBB2, ERC2, ERICH3, ESR1, ETF1, ETNK2, ETV2, EXO5, EXPH5, FABP3, FAF2, FAM13B, FAM184A, FAM221A, FAM53C, FASTKD4, FAXDC2, FBXL13, FBXO15, FBXO2,
FBXO24, FBXO40, FBXO41, FCHSD1, FERMT1, FEZ1, FGF11, FGF12, FGF5, FGG, FGL1, FHOD3, FLT3LG, FOXA2, FOXR1, FRMPD4, FXYD5, GADD45G, GAL3ST4, GALNT10, GALNT15, GALT, GAREM1, GC, GFRA3,
GLP1R, GM2A, GMPR, GNG11, GNPDA1, GPC4, GPM6B, GPR22, GPR39, GPR83, GPX3, GRAMD1B, GRAMD2B, GRB10, GRB7, GRIA4, GRTP1, GSTM3, GUCY1A1, GUCY2C, GXYLT2, HARS1, HBEGF, HCN3, HDHD2,
HENMT1, HERC6, HEYL, HIGD2A, HIGD2B, HIVEP3, HNF1A, HNF4G, HOXA4, HOXA7, HOXA9, HSD11B2, HSD17B2, HSPA4, HSPA9, HTATIP2, HTRA4, IDNK, IER3IP1, IFIH1, IGF2BP3, IGFBP1, IGFBP3, IGFBP4, IGIP,
IL15, IL18R1, IL1RAPL1, INHBA, IQGAP2, IRF1, ISM1, ITGA1, ITGB8, KATNAL2, KBTBD2, KCNH1, KCNK2, KCNMA1, KDF1, KDM3B, KDM6B, KDR, KIAA1328, KIF17, KIF20A, KIF3A, KL, KLHL29, LANCL2,
LBP, LEAP2, LGALS9, LGALS9B, LGALS9C, LGR5, LHFPL3, LIN7A, LIPG, LMCD1, LPAR4, LRG1, LRP2, LRP2BP, LRRC23, LRRC25, LSR, LST1, LTB, LTB4R2, LUM, LUZP2, LYPD1, MALSU1, MALT1,
MAOA, MAPRE2, MATCAP2, MBD1, MBP, MCF2L, MED24, MEX3C, MGLL, MMP24, MOB3C, MOGAT1, MPP2, MRPS24, MSI1, MSL1, MUC13, MYBPC1, MYBPC3, MYLIP, MYO1H, MYO5B, MYO7A, MYO7B, MYOD1,
MYRF, NAALADL1, NCF4, NEDD4L, NEO1, NFE2L3, NFIX, NME5, NNMT, NPC1L1, NPY2R, NR1D1, NR1H4, NRGN, NRSN2, NTM, OAS3, OBSL1, OCA2, ODAD1, ODAD2, OGDH, OSBPL3, OXCT1, PACSIN1,
PAPOLB, PARM1, PARP10, PARP12, PARP14, PARP9, PAX9, PCBD2, PCDH1, PCDHB6, PCDHGC4, PCLO, PCOLCE, PCYOX1L, PDCD1LG2, PDE1B, PDE1C, PDE6A, PDGFD, PDZD9, PDZK1IP1, PFDN1, PFN3, PGAP3, PHETA2,
PHKA2, PHLPP1, PIANP, PIAS2, PIEZO2, PIGN, PIGR, PIGZ, PIK3AP1, PIK3C3, PIWIL4, PKD1L2, PKNOX2, PKP2, PLCB1, PLCD4, PLCE1, PLCH1, PLEKHD1, PLEKHG1, PLPP6, PLPPR1, PLS3, PLSCR1, PLXDC2,
PMAIP1, POLI, POLM, POU2F3, PPARG, PPARGC1A, PPIA, PPM1L, PPP1R15B, PPP1R16B, PPP1R1A, PPP1R1B, PPP1R9A, PPP4R4, PREX2, PRKAG3, PRKD1, PSMB10, PSMB8, PSMB9, PTGES, PTK2B, PTPN5, PTPN6, PTX3,
PURA, PWWP2A, QPCT, RAD50, RALGPS1, RAMP2, RAPGEF4, RAPGEF5, RAPGEFL1, RARA, RARRES1, RASAL1, RASGEF1A, RASL10B, RASSF2, RASSF4, RASSF6, RBBP8, REEP6, RELL2, RELN, RENBP, RET, RGN, RGS14,
RGS22, RNF14, RNF151, RPL17, RTN1, RTP4, RYR3, S100G, SAMD14, SCN8A, SCRN1, SDK1, SEC24A, SEMA4D, SEMA4G, SEMA5B, SERPINA10, SERPINA6, SERPINI1, SGMS2, SGSM1, SH3GL2, SHC3, SHF, SHROOM1,
SHTN1, SIL1, SKAP2, SLC10A2, SLC12A5, SLC13A2, SLC16A11, SLC17A2, SLC18B1, SLC22A8, SLC23A1, SLC23A3, SLC24A2, SLC24A5, SLC25A21, SLC27A2, SLC28A2, SLC29A4, SLC2A12, SLC2A14, SLC2A3, SLC34A1, SLC35A4, SLC35G2, SLC36A2,
SLC38A5, SLC39A8, SLC44A3, SLC4A4, SLC4A8, SLC5A12, SLC6A1, SLC6A12, SLC9B2, SLCO1A2, SLIT1, SLIT3, SLN, SMAD2, SMAD5, SMURF1, SNAI2, SNTB1, SORD, SORL1, SOWAHA, SPA17, SPARC, SPATA24, SPATA6L,
SPINK13, SPINK5, SPTLC3, SRPX, ST6GALNAC3, STAC, STARD3, STEAP1, STEAP1B, STEAP2, STK26, STK32A, STON1, STON1-GTF2A1L, SYN3, SYT7, TAF7, TCAP, TEKT1, TERT, TFDP2, TFPI2, TGFBI, THEM5, THRA,
THY1, TIAM1, TIE1, TIMM21, TIMP4, TINAG, TLE4, TLN2, TLR2, TM4SF1, TMED4, TMEFF2, TMEM114, TMEM132E, TMEM176B, TMEM26, TMEM38A, TMEM72, TMEM82, TMPRSS5, TNFAIP8, TNFSF15, TNS3, TOX3, TRANK1,
TRERF1, TRPM3, TSHZ1, TSPAN11, TXNIP, UBA7, UBAP1L, UBD, UBE2B, UBE2D2, UNC5A, UNC5CL, UPK2, UPP1, UST, VCAM1, VEGFC, VGF, VLDLR, WASF1, WDR55, WDR7, WIPF2, WNK2, WSCD1,
XIRP2, ZC3H12B, ZDHHC1, ZEB2, ZFP30, ZGLP1, ZMAT2, ZNF189, ZNF24, ZNF277, ZNF366, ZNF385B, ZNF532, ZNF608, ZNF853
